Organism: Homo sapiens
Source: Harmonizome dataset Pathway Commons Protein-Protein Interactions
Set type: interacting protein
Association: protein-protein associations from low-throughput or high-throughput protein-protein interaction data
Measurement: association by data aggregation

Genes (33):
- AHCY (adenosylhomocysteinase)
- ALDH9A1 (aldehyde dehydrogenase 9 family member A1)
- ATG5 (autophagy related 5)
- BAG3 (BAG cochaperone 3)
- CCNA1 (cyclin A1)
- CDX2 (caudal type homeobox 2)
- CSNK2A1 (casein kinase 2 alpha 1)
- EIF1B (eukaryotic translation initiation factor 1B)
- FH (fumarate hydratase)
- FTSJ1 (FtsJ RNA 2'-O-methyltransferase 1)
- GNAS (GNAS complex locus)
- HEXA (hexosaminidase subunit alpha)
- HLA-B (major histocompatibility complex, class I, B)
- HMGB3 (high mobility group box 3)
- MCC (MCC regulator of Wnt signaling pathway)
- NRF1 (nuclear respiratory factor 1)
- OLA1 (Obg like ATPase 1)
- PAPSS1 (3'-phosphoadenosine 5'-phosphosulfate synthase 1)
- PKM (pyruvate kinase M1/2)
- PRKAB1 (protein kinase AMP-activated non-catalytic subunit beta 1)
- PSAT1 (phosphoserine aminotransferase 1)
- SSU72 (SSU72 homolog, RNA polymerase II CTD phosphatase)
- SUMO2 (small ubiquitin like modifier 2)
- TERF1 (telomeric repeat binding factor 1)
- TKFC (triokinase and FMN cyclase)
- TNIK (TRAF2 and NCK interacting kinase)
- TRAF6 (TNF receptor associated factor 6)
- TTC39C (tetratricopeptide repeat domain 39C)
- TUBB3 (tubulin beta 3 class III)
- UBA3 (ubiquitin like modifier activating enzyme 3)
- UBC (ubiquitin C)
- VASP (vasodilator stimulated phosphoprotein)
- VDAC1 (voltage dependent anion channel 1)

Gene list: ACAT2
acetyl-CoA acetyltransferase 2. The product of this gene is an enzyme involved in lipid metabolism, and it encodes cytosolic acetoacetyl-CoA thiolase. This gene shows complementary overlapping with the 3-prime region of the TCP1 gene in both mouse and human. These genes are encoded on opposite strands of DNA, as well as in opposite transcriptional orientation. Alternatively spliced transcript variants encoding different isoforms have been found for this gene. [provided by RefSeq, Dec 2014] (NCBI Entrez Gene Database, 39)
Link: http://www.ncbi.nlm.nih.gov/gene/39
